# cold-induced sweating syndrome 2

Organism: Xenopus tropicalis
Source: Alliance of Genome Resources disease annotations
Evidence codes: IEA electronic annotation

A cold-induced sweating syndrome that has material basis in compound heterozygous mutation in the CLCF1 gene on chromosome 11q13.

Associated genes (1):
- clcf1 (cardiotrophin like cytokine factor 1): implicated via orthology, IEA based on CLCF1 (Hsa)

Identifier: DOID:0080330
Synonyms: CISS2; Crisponi/cold-induced sweating syndrome 2
Parent terms: is a cold-induced sweating syndrome
